Gene set: TG(20:3(5Z,8Z,11Z)/22:5(4Z,7Z,10Z,13Z,16Z)/22:6(4Z,7Z,10Z,13Z,16Z,19Z))
Species: Homo sapiens
Database: Harmonizome dataset HMDB Metabolites of Enzymes
Link: http://www.hmdb.ca/metabolites/HMDB51281
Set type: metabolite
Association: protein-metabolite associations by manual literature curation
Measurement: association by literature curation

Genes (34):
APOA1 APOA4 APOA5 APOB APOC3 APOE CD36 CEL CES1 CETP CPT1A CPT1B CPT2 DGAT1 DGAT2 LIPA LIPC LIPE LIPF LIPG LPL MGLL MOGAT1 MOGAT2 MOGAT3
MTTP P4HB PLB1 PNLIP PNLIPRP1 PNLIPRP2 PNPLA3 PNPLA4 SLC27A1
